stomach development
Canis lupus familiaris, Gene Ontology annotations

The process whose specific outcome is the progression of the stomach over time, from its formation to the mature structure. The stomach is an expanded region of the vertebrate alimentary tract that serves as a food storage compartment and digestive organ.

Identifier: GO:0062094
Parent terms: is a animal gross anatomical part developmental process; part of digestive tract development
Child terms with annotated genes: determination of stomach left/right asymmetry (1)
Aspect: biological process
Evidence codes: IEA electronic annotation

Genes annotated directly (1):
- KCNQ1 (potassium voltage-gated channel subfamily Q member 1): involved in, IEA

Further genes annotated to more specific terms (1):
- NPHP3 (nephrocystin 3)
